Organism: Homo sapiens
Source: Enrichr library Rummagene transcription factors
Set type: gene sets mined from supplementary tables of open-access papers
Resource: https://rummagene.com/

Genes (18):
BACH1 CEBPA E4F1 EGR1 FOXO4 FOXQ1 GATA3 IRF1 MEIS1 SMAD3 SOX5 SOX9 TCF3 TCF4 VSX2 XBP1 ZEB1 ZNF143

Gene list: PMC3412226-jcp0226-2841-SD1.doc-4-FOXO1 FOXO1
Study: PMC3412226
